# core TFIIH complex portion of holo TFIIH complex

Organism: Mus musculus
Source: Gene Ontology annotations
Aspect: cellular component
Evidence codes: IBA biological aspect of ancestor; IEA electronic annotation; ISO sequence orthology; ISS sequence or structural similarity

The core TFIIH complex when it is part of the general transcription factor TFIIH.

Genes annotated directly (3):
- Gtf2h2 (general transcription factor II H, polypeptide 2): part of, ISS; IBA; ISO
- Gtf2h3 (general transcription factor IIH, polypeptide 3): part of, ISS; IEA; ISO
- Gtf2h4 (general transcription factor II H, polypeptide 4): part of, ISS; IEA; ISO

Identifier: GO:0000438
Synonyms: SSL2-core TFIIH complex portion of holo TFIIH complex
Parent terms: is a transcription factor TFIIH core complex; part of transcription factor TFIIH holo complex
